Disease: episodic ataxia type 5
Species: Xenopus laevis
Database: Alliance of Genome Resources disease annotations
Description: An episodic ataxia that is characterized by dysarthria and vertigo, develops in early childhood, and has material basis in autosomal dominant inheritance of mutation in the CACNB4 gene.
Identifier: DOID:0050993
Synonyms: EA5
Parent terms: is a cerebellar ataxia; is a episodic ataxia
Evidence codes: IEA electronic annotation

Associated genes (2):
- cacnb4.S (calcium channel, voltage-dependent, beta 4 subunit S homeolog): implicated via orthology, IEA based on CACNB4 (Hsa)
- cacnb4.L (calcium channel, voltage-dependent, beta 4 subunit L homeolog): implicated via orthology, IEA based on CACNB4 (Hsa)
